Organism: Drosophila melanogaster
Source: Alliance of Genome Resources disease annotations
Evidence codes: IEA electronic annotation

Associated genes (2):
- CG5731 (uncharacterized protein): implicated via orthology, IEA based on NAGA (Hsa)
- CG7997 (uncharacterized protein): implicated via orthology, IEA based on NAGA (Hsa)

Disease: Schindler disease type 1
A Schindler disease characterized by infantile onset of neuroaxonal dystrophy that has material basis in homozygous or compound heterozygous mutation in the NAGA gene on chromosome 22q13.2.
Identifier: DOID:0112318
Synonyms: Alpha-Galactosidase B Deficiency; Alpha-Galnac Deficiency, Schindler Type; Alpha-N-acetylgalactosaminidase deficiency, type 1; Alpha-N-Acetylgalactosaminidase Deficiency, Type I; Angiokeratoma Corporis Diffusum-Glycopeptiduria; Galb Deficiency
Parent terms: is a Schindler disease; is a neuroaxonal dystrophy
